# peptidyl-threonine phosphorylation (GO:0018107)

Organism: Saccharomyces cerevisiae
Source: YeastEnrichr library GO Biological Process 2018
Set type: genes annotated to a Gene Ontology biological process

Genes (9):
CDC28 CDC7 CKA1 CKA2 CKB1 CKB2 DUN1 PKH1 SAK1
